# Mouse Motor Cortex-cluster-Pvalb+ Vipr2+ GABAergic Neuron 2

Organism: Mus musculus
Source: Enrichr library Azimuth 2023
Set type: marker genes of a cell type
Resource: https://azimuth.hubmapconsortium.org/

Genes (9):
- Mctp2 (multiple C2 domains, transmembrane 2)
- Pde3a (phosphodiesterase 3A, cGMP inhibited)
- Kcnc2 (potassium voltage gated channel, Shaw-related subfamily, member 2)
- Erbb4 (erb-b2 receptor tyrosine kinase 4)
- Il1rapl2 (interleukin 1 receptor accessory protein-like 2)
- Kit (Kit proto-oncogene receptor tyrosine kinase)
- Vipr2 (vasoactive intestinal peptide receptor 2)
- Sox5 (SRY (sex determining region Y)-box 5)
- Pvalb (parvalbumin)
